Organism: Mus musculus
Source: TransmiR v3, ChIP-seq

Level 1: binding at a predicted promoter (4):
- mmu-mir-143
- mmu-mir-6239
- mmu-mir-101c
- mmu-mir-145a

Transcription factor: Npas4 (neuronal PAS domain protein 4)
